Epicanthus Inversus
Homo sapiens, Harmonizome dataset DisGeNET Gene-Phenotype Associations

A fold of skin starting at or just below the medial aspect of the lower lid and arching upward to cover, extend in front of and lateral to the medial canthus. (Human Phenotype Ontology, HP_0000537)

Link: https://www.disgenet.org/browser/0/1/0/C1303003
Set type: phenotype
Association: gene-phenotype associations curated from genetic association studies
Measurement: genetic association by data aggregation from genome-wide association and other genetic association studies

Genes (9):
COLEC10 COLEC11 FOXL2 HUWE1 KAT6B MASP1 NAA15 PEX6 SIX2
